# reduction of food intake in response to dietary excess

Organism: Homo sapiens
Source: Gene Ontology annotations
Aspect: biological process
Evidence codes: IBA biological aspect of ancestor; IDA direct assay; IEA electronic annotation; ISS sequence or structural similarity

An eating behavior process whereby detection of a dietary excess results in a decrease in intake of nutrients.

Genes annotated directly (4):
- CNTN2 (contactin 2): involved in, IEA
- GDF15 (growth differentiation factor 15): involved in, IDA PMID:28846097; IDA PMID:28846098; IDA PMID:28846099; IDA PMID:28953886; 3 more
- GFRAL (GDNF family receptor alpha like): involved in, ISS; IEA
- GUCA2B (guanylate cyclase activator 2B): involved in, IEA

Identifier: GO:0002023
Parent terms: is a eating behavior; part of response to dietary excess
